Disease: cystathioninuria
Species: Homo sapiens
Database: Rat Genome Database disease ontology annotations
Description: An amino acid metabolic disorder that is characterized by elevated plasma and urinary cystathionine levels that has material basis in autosomal recessive inheritance of homozygous or compound heterozygous mutation in the gene encoding cystathionine gamma-lyase (CTH) on chromosome 1p31.
Identifier: DOID:0090142
Synonyms: cystathionase deficiency; cystathione gamma-lyase deficiency syndrome; gamma-cystathionase deficiency
Parent terms: is a autosomal recessive disease; is a amino acid metabolic disorder; is a hyperhomocysteinemia
Evidence codes: EXP inferred from experiment; IAGP association of genotype and phenotype; ISS sequence or structural similarity

Genes annotated directly (1):
- CTH (cystathionine gamma-lyase): EXP from CTD; IAGP from ClinVar; IAGP from OMIM; 5 more
